Relations of Homo sapiens SENP6 in curated interaction databases, through Pathway Commons

SENP6 interacts with ARNT (HPRD) [PMID 12354770]; ATRX (BioGRID) [PMID 34780483]; CBX3 (BioGRID) [PMID 34079125]; CDC5L (BioGRID) [PMID 29395067]; CENPA (BioGRID) [PMID 34079125]; COP1 (BioGRID) [PMID 37689310]; COPS5 (IntAct/BioGRID) [PMID 21145461]; EXO1 (BioGRID) [PMID 26083678]; FANCI (BioGRID) [PMID 25557546]; FHL3 (IntAct/BioGRID) [PMID 26186194, 28514442]; H2BC10 (BioGRID) [PMID 34079125]; H2BC4 (BioGRID) [PMID 34079125]; H2BC6 (BioGRID) [PMID 34079125]; H2BC7 (BioGRID) [PMID 34079125]; H2BC8 (BioGRID) [PMID 34079125]; H3-3A (BioGRID) [PMID 36089195]; H3-3B (BioGRID) [PMID 36089195]; H3C1 (IntAct/BioGRID) [PMID 29568061]; H3C10 (IntAct/BioGRID) [PMID 29568061]; H3C11 (IntAct/BioGRID) [PMID 29568061]; H3C12 (IntAct/BioGRID) [PMID 29568061]; H3C2 (IntAct/BioGRID) [PMID 29568061]; H3C3 (IntAct/BioGRID) [PMID 29568061]; H3C4 (IntAct/BioGRID) [PMID 29568061]; H3C6 (IntAct/BioGRID) [PMID 29568061].
SENP6 interacts with H3C7 (IntAct/BioGRID) [PMID 29568061]; H3C8 (IntAct/BioGRID) [PMID 29568061]; KAT5 (BioGRID) [PMID 17704809]; LMNA (IntAct/BioGRID) [PMID 22412018, 29568061, 34079125]; MYC (BioGRID) [PMID 30415952]; NAA40 (BioGRID) [PMID 33916271]; NLE1 (BioGRID) [PMID 37689310]; NUP43 (BioGRID) [PMID 37689310]; NUP50 (BioGRID) [PMID 34079125]; PARP1 (BioGRID) [PMID 34079125]; PLA2G2A (BioGRID) [PMID 22118674]; PML (BioGRID) [PMID 34795231]; PRPF19 (IntAct/BioGRID) [PMID 28514442, 29395067, 33961781, 35271311]; RIGI (BioGRID) [PMID 32513696]; RUVBL2 (BioGRID) [PMID 16699503, 20603076]; SCHIP1 (IntAct) [PMID 20195357]; SLX4 (BioGRID) [PMID 37071664]; SNRNP40 (BioGRID) [PMID 37689310]; SP1 (IntAct/BioGRID) [PMID 20195357]; SUMO1 (BioGRID/HPRD) [PMID 10799485, 21148299]; SUMO2 (BioGRID) [PMID 17000875, 21148299]; TERF2IP (BioGRID) [PMID 34079125]; TIAM1 (IntAct) [PMID 35914814]; TLE3 (BioGRID) [PMID 37689310]; ZDBF2 (IntAct/BioGRID) [PMID 28514442, 33961781].
SENP6 interacts with ZNF330 (BioGRID) [PMID 34079125]; ZRANB1 (BioGRID) [PMID 35944360].